Organism: Mus musculus
Source: Gene Ontology annotations
Aspect: biological process
Evidence codes: IBA biological aspect of ancestor; IDA direct assay; IEA electronic annotation; IGI genetic interaction; IMP mutant phenotype; ISO sequence orthology; ISS sequence or structural similarity

Genes annotated directly (26):
- Adgrb1 (adhesion G protein-coupled receptor B1): involved in, IMP PMID:25751059
- Agap2 (ArfGAP with GTPase domain, ankyrin repeat and PH domain 2): acts upstream of or within, ISO
- Azin1 (antizyme inhibitor 1): involved in, ISS; IBA; ISO; IEA
- Azin2 (antizyme inhibitor 2): involved in, IBA; IEA; ISO
- Cdkn2a (cyclin dependent kinase inhibitor 2A): acts upstream of or within, IDA PMID:23277542
- Cyp51 (cytochrome P450, family 51): involved in, IMP (occurs in microglial cell; occurs in extracellular region; part of negative regulation of amyloid-beta clearance; has input UniProtKB:Q9JHR7) PMID:20876579
- Dedd (death effector domain-containing): acts upstream of or within, IMP PMID:21135503
- Dysf (dysferlin): acts upstream of or within, IMP (negatively regulates protein catabolic process) PMID:20724702
- Fbxo43 (F-box protein 43): acts upstream of or within, IMP (negatively regulates protein catabolic process) PMID:16966421
- Flna (filamin, alpha): involved in, ISS; ISO
- Fyn (Fyn proto-oncogene, Src family tyrosine kinase): acts upstream of or within, IMP (negatively regulates protein catabolic process) PMID:16841086
- Grin2a (glutamate receptor, ionotropic, NMDA2A (epsilon 1)): acts upstream of or within, IGI with Grin2c (negatively regulates protein catabolic process) PMID:15317856 | involved in, IEA
- Grin2c (glutamate receptor, ionotropic, NMDA2C (epsilon 3)): acts upstream of or within, IGI with Grin2a PMID:15317856 | involved in, IEA
- Hmgcr (3-hydroxy-3-methylglutaryl-Coenzyme A reductase): involved in, IMP (occurs in microglial cell; occurs in extracellular region; part of negative regulation of amyloid-beta clearance; has input UniProtKB:Q9JHR7) PMID:20876579
- Irak3 (interleukin-1 receptor-associated kinase 3): involved in, IMP PMID:17379480; IEA; ISO
- Mycbp2 (MYC binding protein 2, E3 ubiquitin protein ligase): acts upstream of or within, IDA PMID:19398581
- Nos2 (nitric oxide synthase 2, inducible): involved in, IDA PMID:18003616
- Nrg1 (neuregulin 1): acts upstream of or within, IDA (negatively regulates protein catabolic process) PMID:20448149
- Park7 (Parkinson disease (autosomal recessive, early onset) 7): involved in, IMP (has input Hif1a; part of cellular response to oxidative stress) PMID:24899725
- Rela (Rela proto-oncogene, NFKB subunit): acts upstream of or within, IMP (negatively regulates protein catabolic process) PMID:15923614
- Ric1 (RAB6A GEF complex partner 1): involved in, ISS; ISO
- Serpine2 (serine (or cysteine) peptidase inhibitor, clade E, member 2): acts upstream of or within, IMP (negatively regulates protein catabolic process) PMID:15509762; IMP PMID:16319172; ISO
- Shh (sonic hedgehog signaling molecule): acts upstream of or within, IMP PMID:16611981
- Smad3 (SMAD family member 3): involved in, ISO; IEA
- Smad4 (SMAD family member 4): involved in, ISO; IEA
- Tmem132a (transmembrane protein 132A): acts upstream of or within, IMP (has input Wnt3a; has input Wnt5a) PMID:33324648

Genes annotated directly: involved in, ISS; IEA; ISO (10):
- Dab2ip (disabled 2 interacting protein)
- Mad2l1 (MAD2 mitotic arrest deficient-like 1)
- Cdk5rap3 (CDK5 regulatory subunit associated protein 3)
- Nell1 (NEL-like 1)
- Nqo1 (NAD(P)H dehydrogenase, quinone 1)
- Atraid (all-trans retinoic acid induced differentiation factor)
- Sirt2 (sirtuin 2)
- Rgp1 (RAB6A GEF compex partner 1)
- Fmn2 (formin 2)
- Mdm4 (MDM4 regulator of p53)

Genes annotated directly: involved in, IEA; ISO (8):
Rilp, Sf3b3, Mad2l2, Egfr, Ufsp2, Prkcg, Phb1, Trim40

Genes annotated directly: involved in, ISO (7):
Ins1 Ins2 Phf20l1 Pin1 Pin1rt1 Snx12 Snx3

Further genes annotated to more specific terms (100):
Alad, Anks1, Anxa2, Aqp11, Bag5, Bag6, Caml, Cbx4, Ccar2, Clec16a, Csnk2a2, Csnk2b, Cst3, Ctsa, Ddrgk1, Dmwd, Eif3h, F8a, Fbxo32, Fbxo38, Fbxw7, Fbxw8, Fhit, Furin, Gabarapl2,
Gipc1, Gsk3b, Hfe, Hipk2, Hsp90ab1, Igf2bp2, Il10, Kat2a, Kat2b, Klhl40, Lamp3, Laptm4b, Lrig2, Map1a, Mapk3, Marchf7, Mgat3, Mtm1, Mtor, N4bp1, Nop53, Ogt, Ophn1, Pabpn1l, Pbk,
Pcsk5, Pdcl3, Pml, Prmt6, Psen1, Psen2, Psme3ip1, Psmf1, Ptpn3, Qrich2, Rbx1, Rpl11, Rpl23, Rpl5, Rps7, Rybp, Sco1, Senp1, Sgta, Smarcc1, Snca, Snrnp70, Stk33, Styx, Sufu,
Svip, Taf9, Timp1, Timp2, Timp3, Timp4, Tlk2, Trim39, Ttc36, Ubxn1, Ubxn2a, Uchl5, Usp14, Usp19, Usp25, Usp26, Usp38, Usp5, Usp7, Usp8, Usp9x, Vps35, Wac, Wdr20rt, Wnt1

GO term: negative regulation of protein catabolic process
Any process that stops, prevents or reduces the frequency, rate or extent of protein catabolic process.
Identifier: GO:0042177
Synonyms: down regulation of cellular protein breakdown; down regulation of cellular protein catabolic process; down regulation of cellular protein catabolism; down regulation of cellular protein degradation; down regulation of protein catabolic process; down-regulation of cellular protein breakdown
Parent terms: is a negative regulation of catabolic process; is a regulation of protein catabolic process; is a negative regulation of protein metabolic process
Regulates: negatively regulates protein catabolic process
Child terms with annotated genes: negative regulation of low-density lipoprotein particle receptor catabolic process (3); negative regulation of membrane protein ectodomain proteolysis (7); negative regulation of elastin catabolic process (1); negative regulation of proteasomal protein catabolic process (68); negative regulation of protein catabolic process in the vacuole (4); negative regulation of chaperone-mediated autophagy (3); negative regulation of ubiquitin-dependent protein catabolic process (75)
